# eye

Organism: Homo sapiens
Source: Harmonizome dataset GeneRIF Biological Term Annotations
Set type: biological term
Association: gene-biological term associations from literature-supported statements describing functions of genes
Measurement: association by literature curation

An organ of sight; especially: a nearly spherical hollow organ that is lined with a sensitive retina, is lodged in a bony orbit in the skull, is the vertebrate organ of sight, and is normally paired. (BRENDA Tissue and Enzyme Source Ontology, BTO_0000439)

Genes (191):
ABCA4, ABCC2, ABCG4, ADAMTS18, ADAMTSL4, AKAP12, ALDH1A1, ALDH1A3, ALX3, ALX4, ANGPT2, ANGPTL4, AOC2, APOE, APP, ARMS2, ATF4, ATOH7, ATP1B1, ATP6V1E1, ATXN2, BFSP2, BLM, BMP4, BMP7,
CACNA1F, CAMP, CBX1, CCL3, CCN2, CCR7, CECR2, CFH, CFHR1, CFHR3, CHIT1, COL5A1, COL5A2, COMT, CRB1, CRYAA, CRYAB, CRYBB2, CRYGC, CXCL8, CYP1A1, CYP1B1, CYP2E1, DMBT1, DOK7,
DSCAM, DYNLL1, EMP2, ENO2, EPO, ERCC6, ESR1, FGF19, FGFR2, FLT4, FMR1, FOXC1, FOXE3, FOXN3, FRAS1, FRMD7, FTL, GALT, GBA1, GJA8, GLIS3, GRID2, GRN, GSR, HAMP,
HCRT, HERC2, HIF1A, HLA-C, HRAS, IFNG, IGF1, IGF2, IGFBP1, IGFBP2, IGFBP3, IL10, IL1B, IL6, IL6R, IRF4, KIR2DS2, KMO, LACRT, LAMB2, LCAT, LGR4, LGSN, LTBP2, LYG2,
MAB21L2, MFRP, MUC1, MUC16, MYO7A, MYOC, NANOG, NHS, NLRP2, NOS2, NR2E1, NR2F2, NRG1, OCA2, OGG1, OLFM3, OLFML3, OPTC, OPTN, OTX1, OTX2, OXT, PAX6, PFN1, PITX2,
PITX3, PLIN2, PLTP, POU5F1, PRICKLE1, PRICKLE2, PRKN, PRR4, PTGDR, RANBP1, RB1, RCN1, RGS4, RHO, RP1, S100A8, S100A9, SALL2, SCNN1G, SERPINF1, SHH, SIX6, SLC25A18, SLC45A2, SLC6A3,
SOX2, SOX3, SPDEF, SPP1, SPRR1B, SRD5A3, STMN1, STRA6, TAC1, TEAD1, TFAP2A, TGFB2, TGFBI, TGIF1, TLR10, TLR8, TMX3, TNC, TP53, TPO, TRIM11, TRPA1, TRPM1, TSHR, TTR,
TUBB3, TWIST1, TXN, TYR, TYRP1, UACA, UBE2E3, UBQLN1, VCAN, VEGFA, VEGFC, VHL, VSX2, XDH, ZDHHC8, ZFAND2B
